# ANKZF1 (ankyrin repeat and zinc finger peptidyl tRNA hydrolase 1)

Organism: Homo sapiens
Source: ChEA3 tissue library, hematopoietic
Content: genes co-expressed with the factor in samples of this tissue

Co-expressed genes (300):
ZNF629 CRYGEP BTF3L4P2 RP1-152L7.9 MTCYBP13 CRYGD SLC61A1 RP11-404E12.1 RPS12P21 DTYMK RPS3AP42 SEC13 ISY1 MTIF3 PNKDP1 ARL14EP ELP4 MTCO3P27 PHLDA3 AC007016.3 NAXE PMM1 E2F1 RP11-473O4.1 AP000662.9
MTCYBP18 INTS10 MTND5P12 LSP1P1 MYL6B RP1-6P5.2 UPF1 CTB-47B8.1 RPL9P25 PEMT TRMT1 CFL1P2 MTCO3P13 DCDC2B NUBP2 KCTD15 RP11-889L3.4 DYNC2I1 PPP1CC MTCYBP22 MTATP6P3 RP5-1097F14.1 MTCYBP4 AC069213.4 DESI2
MTND5P8 PNKD RP11-345J4.6 RP11-454H13.1 MAB21L4 LMBR1L RPL12P14 LSM7 RP11-140C5.3 MTND4LP1 BRD3 BTF3L4 HEXD NDUFB8 NSRP1 UTP4 SHE CTB-63M22.1 NAGK CCDC86 RP11-529H20.3 RP11-352E6.2 HCLS1 RP11-137J7.3 PPP2R1B
LRCH4 RP11-131K17.1 MTATP8P2 QDPR TRMT112P6 RPS27L HMGB1P29 PABPC1P2 ZBED5 USP9YP20 OR2G2 RP11-113C12.2 MTND3P16 AC007326.12 RP11-461G12.2 CYCSP40 SPEF1 MT3 CTD-2267D19.4 TAS2R14 HMGB1P16 RP5-1132H15.2 RPL12P33 FMO11P DRAM1
AC018880.1 MAT1A RPL5P16 TIMM10 TRAPPC1 KRT2 RP11-781M16.1 ILF2P2 MSANTD3 TSPAN10 RPL35AP12 SLC25A51P3 RBIS MTND1P9 RP11-259P15.1 RPL15P3 ZNF33CP SLC12A9 CRIPTOP5 RP11-216M21.4 HSPE1P14 AC093698.1 TRMT112 SIRPAP1 POLDIP2
MTCO2P22 TRPV5 OR51E2 AC091654.7 HMGB1P5 HNRNPKP3 RP11-81M19.1 ACTG1P13 PEBP1P1 CTNND2 RPL12P17 URI1 CTD-2267D19.7 PAK6 RP11-96J19.1 RP11-420H19.1 NAA38 HMGN2P47 RP11-846F4.6 KRT18P65 ZNF665 CTD-2110K23.1 HEXIM2 RP11-832N8.1 RP4-539M6.18
OR7E7P SSR1P2 SOCS5P4 BAP1 CTA-714B7.4 SUDS3P1 RP11-1079K10.1 RP11-244H18.4 MTCO1P3 B3GNT2 SPPL3 TNFSF15 RNF145 LRRC3B TBCE RP4-570O12.2 RP11-213G2.3 DNHD1 RP11-365O16.1 SPG7 OR4K12P RNF139 RP11-1217F2.17 GPR135 MTCO1P15
MARCHF8 RASGRF1 TP53RK MTND5P11 TAF6L LYRM4 KCNAB3 SLC5A2 C6orf120 SPCS1 CTC-512J14.7 CTC-340A15.1 DENND1A RP11-100N21.1 PSPH AC008155.1 RPL12P1 HNRNPA1P18 ADA2 ACTBP11 RP11-540B6.3 SLC17A8 ADCY10P1 DUSP5P2 RP1-154J13.2
MTCO3P22 CHCHD3P3 RP11-193H5.8 C11orf58 DUSP21 NAP1L4P3 RP11-134K1.2 EDC3 RABL3 COQ10A ATP5MC1 CNR2 MTCO2P12 SUGT1P3 B3GNT7 TUBB4A DDX55 SIX3 VDR SEPTIN10P1 IGSF22 KYNUP1 GCM2 GATB RP11-235E17.2
ACIN1 OR7A10 RPL9P18 IGHVIII-20-2 UBE2Q2P1 RPL5P18 RP11-673C5.1 STX4 AC079776.4 RP11-74B21.1 NF1P9 LSP1 MINK1 RPL9P16 HNRNPCP3 GINS2 EXOSC10 RPL23AP37 RP11-270C12.3 MTRNR2L2 RP11-435O11.5 RP11-1113L8.6 MTND4LP30 RGS10 RP11-445O16.2
HMGB1P37 AP1M1 OR7E117P CTD-2381F24.1 COX7A2L TRIM64DP CHKA TYW2 HMGA1P6 COMMD6 PMFBP1 ARFRP1 TPT1P2 MTCO1P42 RP11-632K20.8 IFTAP RP11-178L8.4 SPACA7 VDAC1P8 XRCC3 RP11-216N21.1 SLC66A1 EPHA3 TBC1D30 EVC
KRTAP7-1 SPRED2 SSPOP AC012501.3 NRM PSMC6 ACTG1P16 ARMC5 CNNM3 AC007919.19 CKLF-CMTM1 AC025750.7 UTP18 RP11-288E14.2 SNX29 GS1-111G14.1 SNX18P9 MTCO3P12 RP3-382I10.7 ATP5ME SYT16 LENG9 HDAC3 RP11-193F5.4 HSPA8P18
